Organism: Homo sapiens
Source: ChEA3 tissue library, adipose
Content: genes co-expressed with the factor in samples of this tissue

Co-expressed genes (300):
RBM26, LUC7L2, SRSF11, MYSM1, ZMAT1, KLHDC1, CD2AP, UACA, PNISR, ZNF224, CPSF6, CCDC191, YTHDC1, FRA10AC1, SENP6, PPM1A, RCOR3, ZDHHC17, ZNF33A, THOC1, ABCA5, ANGEL2, CCNT2, TENT2, PRP4K,
DMTF1, ZMYM6, ANAPC4, POLI, ZDHHC21, SENP7, RNF38, PCMTD1, DPP8, PTBP2, OGA, TENM1, ZRANB2, CEP126, MBTD1, ZNF662, CCDC39, U2SURP, TBC1D15, MTF2, CSDE1, RBBP6, WWP1, LRCH1, NKTR,
DDX17, ZMYND11, ARHGAP29, DSC2, RNPC3, CD46, YTHDC2, SFPQ, ARID4A, KMT5B, SF3B1, MYO6, CEP57, CCDC186, LUC7L3, RNF180, DYNC1LI2, FCHO2, SLC25A36, CEP120, PPWD1, PAFAH1B1, KDM7A, EPB41L2, SESTD1,
METTL14, STX7, FBXO3, CCDC82, RSRC2, N4BP2L1, ZNF441, ZNF25, SEC62, FBXO11, IKZF5, PAPOLA, ARGLU1, CCDC14, BNIP2, UPF3B, HNRNPH1, PLEKHH2, RNF146, ITSN2, ENPP4, TRMT13, TCF4, N4BP2L2, USPL1,
EOGT, ZNF700, NR1D2, NR2C1, AGO4, KRIT1, TIA1, REV1, TCERG1, PRPF38B, AGBL3, VAMP4, KTN1, FBXL3, ATG14, PPP4R1L, FYRD1, ZBTB14, SH3BGRL2, RNF19A, GGNBP2, MFSD8, ZNF182, PHF10, TMEM168,
FAR1, DDX46, SYNJ1, SRSF5, EIF4E3, USP4, MFSD6, RBM25, RIMKLB, TACC1, ZNF84, USP12, SREK1, DGKE, OSBPL9, KLF3, NEK3, PCMTD2, WAC, NAA16, DNM3, ITGA1, COL25A1, FNBP4, UBXN4,
ALG10B, TAB2, ATP8A1, PPP4R3B, SERINC1, KAT2B, SLAIN2, LRRC8C, UFL1, WSB1, AFDN, KDM3A, AC069282.6, PPP3R1, RELCH, CRBN, GABPA, MAP4K3, UCHL5, FOXJ3, FHIP2A, NOVA1, OGT, MTUS1, ADAM22,
TTC14, HNRNPH3, TARBP1, ADGRL4, ZC3H11A, CNTNAP3B, EFCAB14, NHLRC3, LSM14A, RFX3, SELENOP, ZNF736, CALCOCO2, MASP2, USP48, MBNL1, DPY19L2P1, PDE6C, PIK3CB, PJA2, FIGN, DDHD2, SEC63, CREBZF, GATAD1,
SKAP2, NR2C2, PAXBP1, LIMA1, DDX42, KLF8, THUMPD1, FSD1L, LVRN, CEP162, ZNF24, ZKSCAN8, PREX2, CAST, ABLIM1, PLEKHF2, LRRCC1, PELI2, DACH1, GPBP1, ZBTB44, TRIM33, PTPN12, H2AZ2, DENND11,
HMGB1, BCLAF1, CTPS2, DPY19L2, CEP95, COBLL1, KLHL3, WBP4, SMAD4, PLSCR4, CFAP44, GOLGA6L5P, ZNF10, TNRC6A, CRYZL1, PKN2, CCDC68, TM9SF3, AC013461.1, GHR, SEPTIN2, AFTPH, RGS22, RGPD6, PRKAA1,
YWHAZ, RABL3, ANKRD29, KCTD12, FAM107B, MYO5C, SLC35A3, FAM13C, ABCA11P, MAP3K2, IGIP, SLC26A5, PSIP1, SNX1, SLU7, CEP112, FUBP1, LDB2, SEPSECS, ECM2, AC006978.6, ADAT2, RRN3P1, PABIR2, ELOVL7,
LPGAT1, MEF2A, ALG13, MYCT1, CERT1, MSS51, TRMT10B, PRPF3, DLG1, MBNL2, TTC19, CCDC50, PICALM, PTPN11, CEP44, SPARCL1, ATOSA, AGTPBP1, RBM17, C2CD5, CALM1, RBM39, PPP3CB, RSBN1, ZNF655

Transcription factor: ZNF326 (zinc finger protein 326)
